Organism: Homo sapiens
Source: Enrichr library Orphanet Augmented 2021
Set type: genes associated with a disease
Resource: http://www.orphadata.org/

Genes (101):
AASDHPPT, ABCE1, ARPP19, ATP2C1, BCLAF1, BDP1, CAND1, CAPRIN1, CCAR1, CDC27, CEP170, CEP290, CEP57L1, CHML, CKAP5, CLASP2, CLTC, COPS2, CPAP, CPSF6, CSE1L, CUL5, DCUN1D4, DHX29, DHX36,
DHX9, DNM1L, ECPAS, EPRS1, EXOC5, EXTL2, FXR1, G3BP2, GTF3C3, GUF1, HAUS6, HBS1L, HLTF, HNRNPR, IARS1, IPO11, IPO5, IPO7, IPO9, KIAA1586, KRR1, KTN1, LARP4, LARS1, LRPPRC,
LRRC40, MAP4K5, MATR3, METAP2, MIB1, MTREX, NAA15, NAA25, NAA35, NAE1, NCBP1, NDUFS1, NUCKS1, NUDT21, NUP133, OLA1, OPA1, PANK3, PDS5A, PREPL, PRPF40A, PSMD1, PTPN11, QSER1, RAB3GAP2,
ROCK2, SCAMP1, SELENOI, SKIC3, SLC30A9, SMARCA5, SMARCAD1, SMC2, SSX2IP, TASOR2, TCERG1, TNPO1, TOMM70, U2SURP, UBA2, UBA6, UCHL5, VEZT, WDR12, XPO1, XPOT, ZC3H14, ZFR, ZMYM4, ZNF644,
ZZZ3

Gene set: DNM1L-related encephalopathy due to mitochondrial and peroxisomal fission defect ORPHA:330050
